GO term: sarcoplasmic reticulum membrane
Species: Canis lupus familiaris
Database: Gene Ontology annotations
Description: The lipid bilayer surrounding the sarcoplasmic reticulum.
Identifier: GO:0033017
Parent terms: is a endoplasmic reticulum membrane; is a bounding membrane of organelle; part of sarcoplasmic reticulum
Child terms with annotated genes: junctional sarcoplasmic reticulum membrane (2); ryanodine receptor complex (2); phospholamban complex (1)
Aspect: cellular component
Evidence codes: IBA biological aspect of ancestor; IEA electronic annotation; ISS sequence or structural similarity

Genes annotated directly (4):
- TMEM38B (transmembrane protein 38B): is active in, IBA
- ATP2A2 (ATPase sarcoplasmic/endoplasmic reticulum Ca2+ transporting 2): located in, ISS; IEA
- TMEM38A (transmembrane protein 38A): is active in, IBA; IEA | located in, IEA
- PLN (phospholamban): located in, ISS; IEA

Genes annotated directly: located in, IEA (17):
ATP2A1, ATP2A3, CAMK2A, CAMK2B, CAMK2D, CAMK2G, CASQ1, DHRS7C, DMPK, HRC, ITPR2, LOC119881669, NOS1, REEP5, SCAMPER, SYNE2, TRDN

Genes annotated directly: is active in, IBA | located in, IEA (7):
- FKBP1B (FKBP prolyl isomerase 1B)
- KLHL41 (kelch like family member 41)
- FKBP1A (FKBP prolyl isomerase 1A)
- RYR1 (ryanodine receptor 1)
- LOC119880472 (peptidyl-prolyl cis-trans isomerase FKBP1B)
- RYR3 (ryanodine receptor 3)
- RYR2 (ryanodine receptor 2)

Further genes annotated to more specific terms (1):
JPH1
